Gene set: MARK4
Species: Homo sapiens
Database: Harmonizome dataset Kinase Library Serine Threonine Kinome Atlas
Description: MAP/microtubule affinity-regulating kinase 4. This gene encodes a member of the microtubule affinity-regulating kinase family. These protein kinases phosphorylate microtubule-associated proteins and regulate the transition between stable and dynamic microtubules. The encoded protein is associated with the centrosome throughout mitosis and may be involved in cell cycle control. Expression of this gene is a potential marker for cancer, and the encoded protein may also play a role in Alzheimer's disease. Pseudogenes of this gene are located on both the short and long arm of chromosome 3. Alternatively spliced transcript variants encoding multiple isoforms have been observed for this gene. [provided by RefSeq, Dec 2010] (NCBI Entrez Gene Database, 57787)
Set type: kinase
Association: substrate-kinase associations from high-thorughput phosphoproteomics data
Measurement: protein phosphorylation by PSPA

Genes (100):
PPIP5K1, EP300, YLPM1, ARHGAP30, OSBPL7, LMO7, RRAD, ZDHHC8, PKP3, PGAM4, NPR1, PGAM1, BSN, ATF4, NFRKB, SENP7, SPHK2, SKIC2, CDK17, KIF23, PFDN4, ISCU, TNS3, EIF4G3, KMT2D,
CRTC3, KIAA1614, MYO18A, SRGAP1, FRMD4A, FCMR, ZNF609, USP40, TRIM32, SCEL, PIM3, FYTTD1, SELENON, SASH1, CRTC2, AKAP5, RAB11FIP1, SP140, CERT1, RANBP2, HDGFL2, NAV1, CFTR, LZTS1, KIF13B,
ZCCHC24, TDP1, EPS15L1, ATAD2, AJM1, DVL3, JAKMIP1, SYNE2, FLNA, HDAC7, RGS10, KCNN3, DSP, DENND1A, TC2N, ADCY6, EDC4, RGS3, NCOA6, KLC4, KIFC3, DOCK7, UVSSA, MAPT, NUP98,
CUEDC1, NOP58, NOP56, EPN2, PIK3R1, FOXO3, EIF3M, INPP5E, PPP1R12A, SCLT1, R3HCC1, DLG5, SLC24A2, SH2D3C, ENDOG, TMCC3, NEK6, CCDC88B, PLA2G4C, MTCL2, ARFGEF1, RELCH, KANK2, AKAP11, SMTN
